Organism: Mus musculus
Source: miEAA, NPInter mature

microRNAs (4):
- mmu-miR-362-5p
- mmu-miR-500-3p
- mmu-miR-7239-3p
- mmu-miR-760-3p

microRNA set: NONMMUG020664
